Hermetia illucens: curated Gene Ontology annotations
Source: UniProt-GOA
Evidence codes: IDA direct assay

defense response to Gram-negative bacterium (biological process, GO:0050829)
- L7VIN3 (Cecropin-like peptide 1): involved in, IDA in interaction with taxon 287; involved in, IDA in interaction with taxon 548; involved in, IDA in interaction with taxon 562

defense response to Gram-positive bacterium (biological process, GO:0050830)
- L7VIN3: NOT involved in, IDA in interaction with taxon 1280; NOT involved in, IDA in interaction with taxon 1282

extracellular region (cellular component, GO:0005576)
- L7VIN3: located in, IDA
